Voltage-gated Calcium Channel Complex (GO:0005891)
Homo sapiens, Enrichr library GO Cellular Component 2026

Set type: genes annotated to a Gene Ontology cellular component
Resource: http://www.geneontology.org/

Genes (41):
CACHD1, CACNA1A, CACNA1B, CACNA1C, CACNA1D, CACNA1E, CACNA1F, CACNA1G, CACNA1H, CACNA1I, CACNA1S, CACNA2D1, CACNA2D2, CACNA2D3, CACNA2D4, CACNB1, CACNB2, CACNB3, CACNB4, CACNG2, CACNG3, CACNG6, CACNG7, CACNG8, CATSPER1,
CATSPER2, CATSPER3, CATSPER4, CATSPERB, CATSPERD, CATSPERE, CATSPERG, CATSPERH, CATSPERQ, CATSPERT, CATSPERZ, EFCAB9, HSPA2, PDE4B, PDE4D, STAC3
